# SEC14L4

Organism: Homo sapiens
Source: Harmonizome dataset Pathway Commons Protein-Protein Interactions
Set type: interacting protein
Association: protein-protein associations from low-throughput or high-throughput protein-protein interaction data
Measurement: association by data aggregation

SEC14-like 4 (S. cerevisiae). The protein encoded by this gene is highly similar to the protein encoded by the Saccharomyces cerevisiae SEC14 gene. The SEC14 protein is a phophatidylinositol transfer protein that is essential for biogenesis of Golgi-derived transport vesicles, and thus is required for the export of yeast secretory proteins from the Golgi complex. The specific function of this protein has not yet been determined. Alternative splicing results in multiple transcript variants. [provided by RefSeq, May 2009] (NCBI Entrez Gene Database, 284904)

Genes (2):
UBC, ELAVL1

Link: http://www.ncbi.nlm.nih.gov/gene/284904
